Organism: Caenorhabditis elegans
Source: Alliance of Genome Resources disease annotations
Evidence codes: IEA electronic annotation

Associated genes (11):
- egl-30 (Guanine nucleotide-binding protein subunit alpha): implicated via orthology, IEA based on GPA1 (Sce)
- goa-1 (Guanine nucleotide-binding protein G(o) subunit alpha): implicated via orthology, IEA based on GPA1 (Sce)
- gpa-1 (Guanine nucleotide-binding protein alpha-1 subunit): implicated via orthology, IEA based on GPA1 (Sce)
- gpa-15 (Guanine nucleotide-binding protein alpha-15 subunit): implicated via orthology, IEA based on GPA1 (Sce)
- gpa-16 (Guanine nucleotide-binding protein alpha-16 subunit): implicated via orthology, IEA based on GPA1 (Sce)
- gpa-2 (Guanine nucleotide-binding protein alpha-2 subunit): implicated via orthology, IEA based on GPA1 (Sce)
- gpa-3 (Guanine nucleotide-binding protein alpha-3 subunit): implicated via orthology, IEA based on GPA1 (Sce)
- gpa-4 (Guanine nucleotide-binding protein alpha-4 subunit): implicated via orthology, IEA based on GPA1 (Sce)
- gpa-7 (Guanine nucleotide-binding protein alpha-7 subunit): implicated via orthology, IEA based on GPA1 (Sce)
- gsa-1 (Guanine nucleotide-binding protein G(s) subunit alpha): implicated via orthology, IEA based on GNAS (Hsa)
- odr-3 (Guanine nucleotide-binding protein alpha-17 subunit): implicated via orthology, IEA based on GPA1 (Sce)

Disease: McCune Albright syndrome
A syndrome that is characterized by polyostotic fibrous dysplasia, precocious puberty, and café-au-lait spots and has material basis in spontaneous post zygotic missense mutation at ARG201 or Gln227 of the GNAS gene during embryogenesis.
Identifier: DOID:1858
Synonyms: Albright's disease; Albright's disease of bone; Albright's syndrome; Albright's syndrome with precocious puberty; Albright-Mccune-Sternberg syndrome; Albright-Sternberg syndrome
Parent terms: is a autosomal genetic disease; is a syndrome; is a Fibrous Dysplasia of Bone
